# diaphyseal sclerosis of the upper limbs

Organism: Homo sapiens
Source: Harmonizome dataset GWASdb SNP-Phenotype Associations
Set type: phenotype
Association: gene-phenotype associations by manual GWAS curation
Measurement: genetic association by data aggregation from genome-wide association and other genetic association studies

An elevation in bone density in one or more diaphyses of the arms. Sclerosis is normally detected on a radiograph as an area of increased opacity. (Human Phenotype Ontology, HP_0003860)

Genes (365):
HLA-DRA, IL23R, STAT4, TSBP1, LPP, ATG16L1, NOTCH4, TNXB, BLTP1, OTUD3, ATXN2, ITGAM, HLA-DPA1, ERBB3, BAG6, TAP2, MCCD1, CARINH, HLA-F-AS1, EHMT2, CLEC16A, HLA-DMB, C2, NAA25, CD58,
NKX2-3, ETS1, CTSH, HLA-DQA2, HLA-DQB2, HLA-DRB4, IL13, EVI5, TAGAP, ZGPAT, CFB, TRAF1, TNFRSF1A, TNFSF14, AHI1, TNPO3, LACC1, BTNL2, PUS10, TNIP1, HLA-DQA1, TNFAIP3, GSDMB, CEP43, MST1,
MMEL1, BACH2, GLIS3, ANKRD55, CD86, SIRPG, IL2RA, HLA-DMA, CCR6, CD69, IFIH1, PRKD2, CYP24A1, METTL1, CDSN, PSORS1C1, POU5F1, CTLA4, CBLB, STAT3, SP140, PTPN2, TNFSF15, TCF19, SLC30A7,
KIF1B, BANK1, RNF5, BRD2, NCOA5, SPRED2, PPT2, CDKAL1, ZMIZ1, STAT2, LOC100506459, ITLN1, JAZF1, INAVA, ATXN2L, AGAP2, HORMAD2, SBNO2, DHX16, ICOSLG, AGER, TIMMDC1, MALT1, CD247, CD6,
IGF2, PHRF1, DKKL1, MAPK1, ZNF767P, SKAP2, ICOS, RNASEL, HLA-DPB1, PXK, PLEK, PVT1, ARHGAP31, CD40, CLECL1, CD226, SPATA2, MPV17L2, MERTK, C6orf15, ADAD1, SLC15A2, UBASH3A, BATF, CIMAP1B,
IL7R, CTNNA3, MLANA, ZFP90, LOC100506047, SLC44A4, IL17REL, MACIR, FAM107A, HLA-F, RPS6KB1, KCNMA1, ZBTB46, MANBA, SOX5, PRRC2A, HSPA1L, WHR1, MGAT5, EPS15L1, SKIC2, HCG22, HACE1, PRKRA, SPEF2,
LOC100294145, NELFE, SAE1, AK5, SUMF1, MSH5, MPHOSPH9, MYNN, SNHG28, TMEM39A, CLSTN2, SYK, GRB10, ARHGEF10, GPC5, PVR, ZNF433, KIF21B, VAV2, TRIM31, KANK1, MUCL3, LINC01551, ASAP1, PDZRN4,
CSMD1, LEKR1, NDFIP1, DNAJB11, RAPGEF5, RPL5, RREB1, RELN, FCRL3, NRXN1, MOG, C1GALT1, ALPK2, TRIM2, EGFL6, CHST12, PLCL2, NLRP11, CARMIL1, SLC24A3, TIAM1, TOGARAM2, TLL1, PCSK5, YWHAG,
MET, AXDND1, OPCML, TG, KPNB1, IL12A, LOC100506023, NCKAP5, GPR75-ASB3, SAMD12, VTI1A, POPDC3, POU2F3, FHIT, DDX39B, IMMP2L, HSDL1, ETV6, CDH18, PCDH7, DYSF, DIPK1A, ELMO1, ERBB4, PHACTR2,
HS6ST3, TRIM10, HDAC9, SDCBP2, NXN, TBC1D4, CLDN14, RNF213, PARD3B, TNKS, SMAD3, EFNA5, APBB1IP, MCTP2, CNDP2, GRM7, DGKQ, DPPA2, PKIA, HEMK1, RBMS3, CCHCR1, MAML3, GATC, CYFIP1,
NKAIN2, ALDH1A2, EVA1A, HSD17B2, CD300A, ZNF423, NSD1, CASK, COL27A1, SLIT3, NPHS2, DENND1A, ERG, TGFBR3, LRRC4C, PSORS1C2, ANKRD26P3, GRIK1, NRG1, GALNT17, CTNND2, STX8, E2F5, MAGEB10, TNP2,
RBFOX1, TRAPPC9, ST6GALNAC3, LOC388210, CACNA2D1, CPVL, MUC22, PTCHD1-AS, CPE, KSR2, ARHGEF12, CADM2, MUC21, SYN3, ZBTB20, CRACD, CPNE4, AACS, RIN2, BABAM2, ARHGEF3, TRIM26, ASB3, APOM, DNAAF4,
A2ML1, PLXNA2, CNTN6, ROBO2, OSBP2, NCF4, IL6, EPHA6, SFSWAP, LOC158435, RPS6KA1, ARHGAP17, PPP3CA, ZFP69, IL7, RAB3B, HNRNPLL, RRP1B, ALK, ARMC9, GFI1, AGBL1, KDM4C, TSPAN16, IRAK2,
GRIK4, GIMAP1-GIMAP5, DSCAML1, NOL10, TENM4, CENPM, AGPAT1, CHODL, RSPO2, NPAS3, C1QB, SUSD3, DOCK2, SORBS2, CADPS2, FBXO32, USP8, HPGDS, DNM3, LRRK1, UNC5B, PTGER3, CTNNA2, ICAM3, PDZD2,
CDH11, TTYH2, IL12RB2, HAPLN1, COL25A1, PAK5, TAFA1, MXD1, HDGFL3, DIAPH1, CYB5B, LOC440600, KLRB1, DSCAM, STK39

Link: http://jjwanglab.org/gwasdb/gwasdb2/gwasdb2/go_trait/HP:0003860
